Organism: Gallus gallus
Source: miEAA, miRBase Seed family mature

microRNAs (1):
- gga-miR-1637

microRNA set: GAUAGCU
